Intestinal cell, Gut
Mus musculus, CellMarker 2.0

Papers: ISX-29 manipulates endocrine progenitor fate revealing conserved intestinal lineages in mouse and human organoids. Molecular metabolism 2020 (PMID 32180555)
Tissue: Gut
Condition: normal

Marker genes (1):
- Alpi (alkaline phosphatase, intestinal): experiment (PMID 32180555)
